# Triosephosphate Isomerase Deficiency

Organism: Rattus norvegicus
Source: PathWhiz, Enrichment Map gene sets
Note: members projected from human orthologs

Genes (14):
Aldoa, Eno1, Fbp1, G6pc1, Galm, Gpi, Hk2, Mdh2, Mpc1, Pank4, Pck1, Pgam2, Slc25a11, Tpi1l2

Identifier: PW122107
